Organism: Homo sapiens
Source: Harmonizome dataset DisGeNET Gene-Disease Associations
Set type: disease
Association: gene-disease associations curated from genetic association studies
Measurement: genetic association by data aggregation from genome-wide association and other genetic association studies

Genes (25):
SLC25A13, INS, GPT, MCEE, ZFP57, MCCC1, BGLAP, GCDH, PDX1, OXCT1, ABCC8, ACAT1, GCK, MMAA, GYS2, MMAB, CA5A, KCNJ11, PLAGL1, PCK1, MCCC2, HMGCL, SLC16A1, STAT3, TANGO2

Gene set: Ketonuria
High levels of ketone bodies in the urine. (Human Phenotype Ontology, HP_0002919)
Link: https://www.disgenet.org/browser/0/1/0/C0162275
